GO term: thymidine biosynthetic process
Species: Sus scrofa
Database: Gene Ontology annotations
Description: The chemical reactions and pathways resulting in the formation of thymidine, deoxyribosylthymine thymine 2-deoxyriboside, a deoxynucleoside very widely distributed but occurring almost entirely as phosphoric esters in deoxynucleotides and deoxyribonucleic acid, DNA.
Identifier: GO:0046105
Synonyms: deoxyribosylthymine biosynthesis; deoxyribosylthymine biosynthetic process; thymidine anabolism; thymidine biosynthesis; thymidine formation; thymidine synthesis
Parent terms: is a thymidine metabolic process; is a pyrimidine deoxyribonucleoside biosynthetic process
Aspect: biological process
Evidence codes: IEA electronic annotation

Genes annotated directly (2):
- DTYMK (deoxythymidylate kinase): involved in, IEA
- TK1 (thymidine kinase 1): involved in, IEA
